aneuploidy: abnormal
Saccharomyces cerevisiae S288C, Saccharomyces Genome Database phenotype annotations

The gain or loss of a chromosome, so that the cell has a number of chromosomes that is not a multiple of the usual complement. Aneuploidy may also be partial, affecting a large segment of a chromosome that is lost or translocated to a different chromosome.

Genes whose perturbation gives this phenotype (1):
- SSD1 (mRNA-binding translational repressor SSD1): null, classical genetics, aneuploidy tolerance is reduced relative to wt in a strain disomic for chr12 PMID:31909711
